# synaptic vesicle cycle

Organism: Canis lupus familiaris
Source: Gene Ontology annotations
Aspect: biological process
Evidence codes: IEA electronic annotation

A biological process in which synaptic vesicles are loaded with neurotransmitters, move to the active zone, exocytose and are then recycled via endocytosis, ultimately leading to reloading with neurotransmitters.

Genes annotated directly: involved in, IEA (4):
BRSK1, SYN1, SYN2, SYN3

Further genes annotated to more specific terms (105):
- A0A8I3N6N7
- A0A8I3NAH0
- A0A8I3P9Q7
- A0A8I3PF02
- A0A8I3RTL1
- AMPH (amphiphysin)
- AP2A1 (adaptor related protein complex 2 subunit alpha 1)
- AP2B1 (adaptor related protein complex 2 subunit beta 1)
- AP2M1 (adaptor related protein complex 2 subunit mu 1)
- AP3B2 (adaptor related protein complex 3 subunit beta 2)
- AP3D1 (adaptor related protein complex 3 subunit delta 1)
- AP3M2 (adaptor related protein complex 3 subunit mu 2)
- ATP6AP1 (ATPase H+ transporting accessory protein 1)
- ATP6AP2 (ATPase H+ transporting accessory protein 2)
- ATP6V0A4 (ATPase H+ transporting V0 subunit a4)
- ATP6V0C (ATPase H+ transporting V0 subunit c)
- ATP6V0D1 (ATPase H+ transporting V0 subunit d1)
- ATP6V1A (ATPase H+ transporting V1 subunit A)
- ATP6V1B2 (ATPase H+ transporting V1 subunit B2)
- ATP6V1D (ATPase H+ transporting V1 subunit D)
- ATP6V1F (ATPase H+ transporting V1 subunit F)
- ATP6V1G1 (ATPase H+ transporting V1 subunit G1)
- ATP6V1G2 (ATPase H+ transporting V1 subunit G2)
- ATP6V1G3 (ATPase H+ transporting V1 subunit G3)
- ATP6V1H (ATPase H+ transporting V1 subunit H)
- BLTP1 (bridge-like lipid transfer protein family member 1)
- BSN (bassoon presynaptic cytomatrix protein)
- CADPS (calcium dependent secretion activator)
- CADPS2 (calcium dependent secretion activator 2)
- CANX (calnexin)
- CAPN2 (calpain 2)
- CPLX1 (complexin 1)
- CPLX2 (complexin 2)
- CPLX3 (complexin 3)
- CPLX4 (complexin 4)
- CTNNB1 (catenin beta 1)
- DIAPH1 (diaphanous related formin 1)
- DNAJC6 (DnaJ heat shock protein family (Hsp40) member C6)
- DNM1 (dynamin 1)
- DNM3 (dynamin 3)
- DOC2B (double C2 domain beta)
- FCHO2 (FCH and mu domain containing endocytic adaptor 2)
- GIT1 (GIT ArfGAP 1)
- GIT2 (GIT ArfGAP 2)
- ITSN2 (intersectin 2)
- LOC119867035 (intersectin-1-like)
- MX1 (MX dynamin like GTPase 1)
- MX2 (MX dynamin like GTPase 2)
- NAPA (NSF attachment protein alpha)
- NLGN1 (neuroligin 1)
- OPHN1 (oligophrenin 1)
- OTOF (otoferlin)
- PICALM (phosphatidylinositol binding clathrin assembly protein)
- PIK3C3 (phosphatidylinositol 3-kinase catalytic subunit type 3)
- PPFIA3 (PTPRF interacting protein alpha 3)
- QTRT1 (queuine tRNA-ribosyltransferase catalytic subunit 1)
- RAB3A (RAB3A, member RAS oncogene family)
- RAB5A (RAB5A, member RAS oncogene family)
- RIMS1 (regulating synaptic membrane exocytosis 1)
- RIMS2 (regulating synaptic membrane exocytosis 2)
- RIMS3 (regulating synaptic membrane exocytosis 3)
- RIMS4 (regulating synaptic membrane exocytosis 4)
- RPH3A (rabphilin 3A)
- SGIP1 (SH3GL interacting endocytic adaptor 1)
- SH3GL1 (SH3 domain containing GRB2 like 1, endophilin A2)
- SH3GL2 (SH3 domain containing GRB2 like 2, endophilin A1)
- SLC17A5 (solute carrier family 17 member 5)
- SLC17A6 (solute carrier family 17 member 6)
- SLC17A7 (solute carrier family 17 member 7)
- SLC17A8 (solute carrier family 17 member 8)
- SLC18A1 (solute carrier family 18 member A1)
- SLC18A2 (solute carrier family 18 member A2)
- SLC32A1 (solute carrier family 32 member 1)
- SNAP23 (synaptosome associated protein 23)
- SNAP25 (synaptosome associated protein 25)
- SNAP29 (synaptosome associated protein 29)
- SNAP47 (synaptosome associated protein 47)
- SNAP91 (synaptosome associated protein 91)
- SNAPIN (SNAP associated protein)
- SNCA (synuclein alpha)
- SNCB (synuclein beta)
- SNCG (synuclein gamma)
- STON1 (stonin 1)
- STX11 (syntaxin 11)
- STX19 (syntaxin 19)
- STX1B (syntaxin 1B)
- STX2 (syntaxin 2)
- STXBP2 (syntaxin binding protein 2)
- STXBP3 (syntaxin binding protein 3)
- SV2A (synaptic vesicle glycoprotein 2A)
- SYNDIG1 (synapse differentiation inducing 1)
- SYNJ1 (synaptojanin 1)
- SYNJ2 (synaptojanin 2)
- SYT1 (synaptotagmin 1)
- SYT11 (synaptotagmin 11)
- SYT12 (synaptotagmin 12)
- SYT13 (synaptotagmin 13)
- SYT2 (synaptotagmin 2)
- SYT4 (synaptotagmin 4)
- SYT5 (synaptotagmin 5)
- SYT7 (synaptotagmin 7)
- SYT8 (synaptotagmin 8)
- UNC13A (unc-13 homolog A)
- UNC13B (unc-13 homolog B)
- UNC13C (unc-13 homolog C)

Identifier: GO:0099504
Parent terms: is a establishment of localization in cell; is a vesicle-mediated transport in synapse
Child terms with annotated genes: synaptic vesicle exocytosis (43); synaptic vesicle recycling (44); synaptic vesicle clustering (8); synaptic vesicle lumen acidification (15); neurotransmitter loading into synaptic vesicle (7)
